# regulation of bile acid biosynthetic process

Organism: Macaca mulatta
Source: Gene Ontology annotations
Aspect: biological process
Evidence codes: IEA electronic annotation

Any process that modulates the frequency, rate or extent of the chemical reactions and pathways resulting in the formation of bile acids.

Genes annotated directly: involved in, IEA (4):
- CYP7A1 (cytochrome P450 family 7 subfamily A member 1)
- LOC699486 (liver carboxylesterase 1)
- SIRT1 (sirtuin 1)
- ZNF346 (zinc finger protein 346)

Further genes annotated to more specific terms (5):
STAR, FGF19, NR1D1, STARD4, PROX1

Identifier: GO:0070857
Synonyms: regulation of bile acid anabolism; regulation of bile acid biosynthesis; regulation of bile acid formation; regulation of bile acid synthesis
Parent terms: is a regulation of ketone metabolic process; is a regulation of steroid biosynthetic process; is a regulation of small molecule metabolic process
Regulates: regulates bile acid biosynthetic process
Child terms with annotated genes: negative regulation of bile acid biosynthetic process (2); positive regulation of bile acid biosynthetic process (3)
